Organism: Xenopus tropicalis
Source: Gene Ontology annotations
Aspect: biological process
Evidence codes: IBA biological aspect of ancestor

Genes annotated directly (1):
- kifbp (kinesin family binding protein): involved in, IBA

GO term: neuron projection maintenance
The organization process that preserves a neuron projection in a stable functional or structural state. A neuron projection is a prolongation or process extending from a nerve cell, e.g. an axon or dendrite.
Identifier: GO:1990535
Synonyms: neuron process maintenance; neuron protrusion maintenance; neuronal cell projection maintenance
Parent terms: is a neuron projection organization
